Organism: Homo sapiens
Source: Harmonizome dataset GWASdb SNP-Phenotype Associations
Set type: phenotype
Association: gene-phenotype associations by manual GWAS curation
Measurement: genetic association by data aggregation from genome-wide association and other genetic association studies

Genes (16):
SCN10A SCN5A CAV1 ARHGAP24 TBX5 MEIS1 ITGA9 WNT11 NKX2-5 SAMD3 MICAL2 MYO3A VWC2L BCL6 MAGI1 MFSD2A

Set: prolonged pr interval
Increased time for the PR interval (beginning of the P wave to the beginning of the QRS complex). (Human Phenotype Ontology, HP_0012248)
Link: http://jjwanglab.org/gwasdb/gwasdb2/gwasdb2/go_trait/HP:0012248
